Organism: Homo sapiens
Source: ChEA3 tissue library, brain
Content: genes co-expressed with the factor in samples of this tissue

Co-expressed genes (300):
AP000925.2, RP3-382I10.3, RP11-460E7.9, KRT8P20, RP11-15J10.9, RBM22P4, KRT18P35, RPL12P40, LCK, DPPA5P1, ARID1B, ANKRD10, CTD-2298J14.1, AC068287.1, CNTNAP5, MLANA, RP11-1060J15.5, GALR1, ARL17B, ZNF286A, AL355480.4, ZNF75D, G6PC1, RP11-286N22.8, RP1-76C18.1,
ACSM6, RP5-1120P11.4, TRBV26, RP11-974F13.5, HSD17B2, PHC1, TMEM213, AL365202.1, AKR1B15, THRAP3, CNOT9, PDE6A, TGFBR1, AC023491.2, AASS, CTCFL, RPL21P121, DHDDS, LILRA2, CASP14, MDS2, IKZF3, HSF2BP, INSL6, POGLUT1,
PRDM14, ZNF331, LSM12, AC128677.3, RP11-307A17.2, BDH2P1, LYL1, RDH16, FANCD2, CDKAL1, EFCAB3, RP11-153M7.3, SRSF6, TNFRSF9, C1QTNF9, RP5-1000K24.2, TCF23, SPN, ANKLE1, CIROZ, STAG3L3, ZNF286B, NECTIN4, GSG1, TOR1AIP2,
GADL1, ARID2, XKR5, USP37, CERKL, TMPRSS13, TMEM154, TRO, MEIOC, CASP2, IVNS1ABP, PRICKLE3, C15orf40, SHISAL2A, ESR2, STMND1, OR6W1P, DELEC1, OSGEP, GTSF1, OCLN, MZB1, ZNF850, KCNA7, RP11-568K15.1,
SRSF3, NUDT19, SIGLEC10, GCSAML, CD300LG, HNRNPH1, RP11-333E13.4, CABP4, ZNF430, SARNP, HSPE1P11, UBE2G1, ANAPC15, NOS2P3, ZNF34, SLC22A25, CELA3B, MMS22L, ZFP42, LRRC74B, MYOM3, RP11-115A14.1, RP4-669L17.8, MTPAP, PNLIPRP1,
COLEC11, PTPN7, TPTE2P2, LCOR, AMD1P4, MRPS17P1, NANOG, ADGRE2, SLC5A1, TECRL, CSNK1A1, POGZ, HTN1, GSDMA, ACSM2A, FABP2, KIR3DX1, BMS1P2, ARHGAP15, RPL7AP65, HCAR1, TRIM73, ZNF969P, SEPTIN7P5, RNF125,
SULT1C5P, SLC38A9, CLEC4C, SUCLG2P4, GPR141, TRA2A, TSPAN6, HIGD1AP16, CFAP107, TMEM78, CENPK, STRC, TOB1, HTRA4, TMEM209, MAPK1IP1L, CCN5, L3MBTL1, NIBAN3, RBM20, CCL28, NUGGC, DCLRE1C, LILRB4, FBXO48,
FAM76A, LY9, TPH2, MCOLN3, RP11-484L7.2, A1CF, GTF2IP7, CBR4, AGO1, C1orf56, SULT2A1, SACK1F, ZNF662, RAD52, CHP1, CKS2, RP11-305O4.2, TIGD1, NXNL2, TLCD2, RNF222, ADH4, RP4-635E18.9, TMPRSS11B, RANBP17,
CD180, PRDM7, SDR42E1, WEE1, TMPRSS4, RP11-386I23.1, DAAM1, MORF4L1, APELA, GIPR, ZNF22, ZC3H11D, NOX5, IDO2, ZNF410, MYCBPAP, TMEM236, RP11-490K7.4, RP13-130D24.1, SRSF10, ALG11, ZDHHC15, NAA25, CA5B, LINC02898,
C1orf167, ZC3H12D, RP11-749H20.3, EPPIN, PIAS1, ANGPT4, ZNF767P, RP11-157L3.11, ZNF716, AC016712.1, EEF1A1P3, RP11-124L9.2, SLX4IP, CTSLP2, LRRC37A7P, GNAI3, USP3, SFTPB, THAP12P9, OR7D2, ALPK1, CR1, PRAMEF1, KLRK1, PPP6R3,
RP11-74M13.4, SPDYE11, RP11-203I2.2, DCUN1D4, RP11-460G11.2, ITK, TLK1, PTGIS, SPDYE9, TOGARAM2, GGT6, RP11-597G23.1, AC008810.1, AL135745.1, WDR62, SLFN12L, AC109829.2, ACSM2B, GSTP1, AEBP2, RNF223, ZNF774, SLC30A2, ZFHX4, IL12RB1,
GFI1B, EPHA1, PHIP, EIF4E, MOCOS, CATSPERB, SKIDA1, ZNF670-ZNF695, NUSAP1, TP53BP1, KCNE1, DPYSL2, XCR1, PTBP2, VENTX, AC008072.1, PTGR2, TMEM33, NOL4L, C2orf68, SPATA6L, SPDYE8, SLC7A7, CYP1A2, HELB

Transcription factor: ZNF530 (zinc finger protein 530)
